Organism: Homo sapiens
Source: Harmonizome dataset DISEASES Text-mining Gene-Disease Association Evidence Scores
Set type: disease
Association: gene-disease associations from automated text-mining of biomedical literature
Measurement: association by text-mining

Genes (7):
VIM, SMUG1, FUT4, ACP3, CD68, AFP, CD34

Gene set: sternum cancer
A bone cancer and neoplasm of chest wall and sternal disorder that is located_in the sternum. (Human Disease Ontology, DOID_5090)
